Organism: Homo sapiens
Source: Harmonizome dataset DISEASES Text-mining Gene-Disease Association Evidence Scores
Set type: disease
Association: gene-disease associations from automated text-mining of biomedical literature
Measurement: association by text-mining

Genes (110):
- MYOG (myogenin)
- PAX3 (paired box 3)
- MYOD1 (myogenic differentiation 1)
- PAX7 (paired box 7)
- MB (myoglobin)
- RDM1 (RAD52 motif containing 1)
- TSRM
- MYF5 (myogenic factor 5)
- ALKBH6 (alkB homolog 6, nucleotide demethylase)
- FOXO1 (forkhead box O1)
- LRFN3 (leucine rich repeat and fibronectin type III domain containing 3)
- EML5 (EMAP like 5)
- TEAD1 (TEA domain transcription factor 1)
- RHD (Rh blood group D antigen)
- IGHG4 (immunoglobulin heavy constant gamma 4 (G4m marker))
- CALD1 (caldesmon 1)
- ARHGEF25 (Rho guanine nucleotide exchange factor 25)
- ENO2 (enolase 2)
- DICER1 (dicer 1, ribonuclease III)
- MYF6 (myogenic factor 6)
- GLI1 (GLI family zinc finger 1)
- KIF18A (kinesin family member 18A)
- NCOA2 (nuclear receptor coactivator 2)
- IGF2 (insulin like growth factor 2)
- NCOA1 (nuclear receptor coactivator 1)
- PTCH1 (patched 1)
- WT1 (WT1 transcription factor)
- SPOCK1 (SPARC (osteonectin), cwcv and kazal like domains proteoglycan 1)
- TP53 (tumor protein p53)
- YAP1 (Yes1 associated transcriptional regulator)
- MSC (musculin)
- IGHG1 (immunoglobulin heavy constant gamma 1 (G1m marker))
- SRMS (src-related kinase lacking C-terminal regulatory tyrosine and N-terminal myristylation sites)
- OS9 (OS9 endoplasmic reticulum lectin)
- MYCN (MYCN proto-oncogene, bHLH transcription factor)
- BUB1B (BUB1 mitotic checkpoint serine/threonine kinase B)
- STIM2 (stromal interaction molecule 2)
- CD99 (CD99 molecule (Xg blood group))
- EIF4B (eukaryotic translation initiation factor 4B)
- EWSR1 (EWS RNA binding protein 1)
- CD34 (CD34 molecule)
- WNT6 (Wnt family member 6)
- GPC5 (glypican 5)
- LRP1B (LDL receptor related protein 1B)
- SLC16A4 (solute carrier family 16 member 4)
- GLI3 (GLI family zinc finger 3)
- MDM2 (MDM2 proto-oncogene)
- SLC16A3 (solute carrier family 16 member 3)
- ULBP2 (UL16 binding protein 2)
- CKM (creatine kinase, M-type)
- SOS1 (SOS Ras/Rac guanine nucleotide exchange factor 1)
- ILK (integrin linked kinase)
- FGFR4 (fibroblast growth factor receptor 4)
- TDP1 (tyrosyl-DNA phosphodiesterase 1)
- DUX4L8 (double homeobox 4 like 8 (pseudogene))
- NFATC2 (nuclear factor of activated T cells 2)
- HHIP (hedgehog interacting protein)
- ALK (ALK receptor tyrosine kinase)
- SUFU (SUFU negative regulator of hedgehog signaling)
- EPHA3 (EPH receptor A3)
- NTRK3 (neurotrophic receptor tyrosine kinase 3)
- SUV39H1 (SUV39H1 histone lysine methyltransferase)
- HRAS (HRas proto-oncogene, GTPase)
- DUX4L6 (double homeobox 4 like 6 (pseudogene))
- ETV6 (ETS variant transcription factor 6)
- NF1 (neurofibromin 1)
- FRS2 (fibroblast growth factor receptor substrate 2)
- POSTN (periostin)
- SHH (sonic hedgehog signaling molecule)
- COPS5 (COP9 signalosome subunit 5)
- CDK4 (cyclin dependent kinase 4)
- SPRY1 (sprouty RTK signaling antagonist 1)
- AFP (alpha fetoprotein)
- TYROBP (transmembrane immune signaling adaptor TYROBP)
- SYP (synaptophysin)
- MYEF2 (myelin expression factor 2)
- KCNA5 (potassium voltage-gated channel subfamily A member 5)
- GFAP (glial fibrillary acidic protein)
- THBS2 (thrombospondin 2)
- DUSP6 (dual specificity phosphatase 6)
- HEY1 (hes related family bHLH transcription factor with YRPW motif 1)
- EFNA1 (ephrin A1)
- ENDOG (endonuclease G)
- SMUG1 (single-strand-selective monofunctional uracil-DNA glycosylase 1)
- ARHGEF12 (Rho guanine nucleotide exchange factor 12)
- NEB (nebulin)
- ADAM12 (ADAM metallopeptidase domain 12)
- TOP1 (DNA topoisomerase I)
- WNT2 (Wnt family member 2)
- PCCA (propionyl-CoA carboxylase subunit alpha)
- SSX1 (SSX family member 1)
- AHCY (adenosylhomocysteinase)
- PTPRC (protein tyrosine phosphatase receptor type C)
- SOX2 (SRY-box transcription factor 2)
- SFRP2 (secreted frizzled related protein 2)
- JUP (junction plakoglobin)
- JUN (Jun proto-oncogene, AP-1 transcription factor subunit)
- SMAD4 (SMAD family member 4)
- YBX1 (Y-box binding protein 1)
- HTRA2 (HtrA serine peptidase 2)
- DCAF7 (DDB1 and CUL4 associated factor 7)
- MYC (MYC proto-oncogene, bHLH transcription factor)
- IGFBP5 (insulin like growth factor binding protein 5)
- FGFR1 (fibroblast growth factor receptor 1)
- COL3A1 (collagen type III alpha 1 chain)
- HMGA1 (high mobility group AT-hook 1)
- AGO2 (argonaute RISC catalytic component 2)
- TTN (titin)
- PIK3CA (phosphatidylinositol-4,5-bisphosphate 3-kinase catalytic subunit alpha)
- MMP1 (matrix metallopeptidase 1)

Gene set: embryonal rhabdomyosarcoma
A form of RHABDOMYOSARCOMA arising primarily in the head and neck, especially the orbit, of children below the age of 10. The cells are smaller than those of other rhabdomyosarcomas and are of two basic cell types: spindle cells and round cells. This cancer is highly sensitive to chemotherapy and has a high cure rate with multi-modality therapy. (From Holland et al., Cancer Medicine, 3d ed, p2188). A poorly circumscribed morphologic variant of rhabdomyosarcoma. It is characterized by the presence of primitive skeletal muscle differentiation in any stage of myogenesis. There are three histologic types, spindle cell, botryoid and anaplastic. (Experimental Factor Ontology, EFO_0000437)
